# GOBP_PROTEIN_LOCALIZATION_TO_NUCLEUS

Organism: Homo sapiens
Source: MSigDB 2026.2.Hs, GO biological process

protein localization to nucleus

Members (284):
CREBBP, RGPD8, STK3, POM121C, IPO13, TMEM201, SHH, NUP98, GCKR, SEC13, PLK1, PML, STAT3, PINX1, PAF1, PIKFYVE, CHP2, DKC1, TRIM28, RGPD3, CD36, NOL8, PHB2, FAM53C, GRM5,
NOP14, JAK1, TGFB1, ASF1B, TRIM40, PIK3R2, POM121B, CHP1, INTS13, NUP54, RBM22, KAT7, ELAVL1, HYAL2, SUMO1, PTTG1IP, TCP1, SUN1, JUP, NUP62, CABP1, UTP25, TOR1AIP1, LMNB2, APPL2,
NUP93, IPO7, ASF1A, PPP1R10, KPNA3, SUFU, ILRUN, FERMT2, IL33, G2E3, CCT4, LAMTOR5, LMNA, JAK2, SPRN, NFKBIA, CDK1, PPP3CB, LATS2, KPNA4, ECT2, RGPD1, CBLB, NUP188, NUP58,
WWTR1, POM121, SIGMAR1, TAF3, YWHAE, RAN, FAM170A, NGFR, EDN1, MCRS1, RPL11, HDAC3, IPO11, NUP160, ARL2BP, MARK3, ZIC1, CNEP1R1, TESK1, CCT7, GPN3, SYNE1, RANGAP1, PRICKLE1, HCLS1,
RANBP17, DMAP1, CTNNA1, DVL1, ZC3H12A, LATS1, EIF4ENIF1, SKP1, ZBTB16, UFM1, TBRG1, COPS9, RAB23, PIN1, FAM53B, XPA, LILRB4, HNRNPU, HHEX, EP300, RPL23, TNPO3, MTOR, SIX1, IPO9,
YWHAB, TERT, TSC2, BAG3, EFCAB7, SUN2, TOR1B, NPM1, HEATR1, CFL1, TFRC, NUP133, DTX3L, NUP107, NUP153, OTUD7B, RAP1GDS1, INS, NUP50, NOP53, BARD1, RPAIN, ZPR1, ARL2, CDK5RAP3,
F2, KPNB1, RPF2, SIX4, NUAK2, PARP1, PARK7, RANBP6, TNPO1, MMP12, SIN3A, YWHAZ, FAM76B, PRKD1, POM121L2, RRP7A, RANBP2, KPNA2, SUMO3, WRAP53, NPAP1, LMNB1, CCT3, MAJIN, ATP13A2,
EIF2AK3, MDFIC, IPO5, BRAT1, SYK, SESN2, E2F3, TOPORS, PGR, LEP, FAM53A, TNPO2, ZNF200, TAF8, RGPD5, SMAD3, NUTF2, CTDNEP1, IPO4, SRSF1, TCF7L2, NVL, TRAF3IP2, HDGF, UBR5,
APP, PRKCD, CACNB4, PIK3R1, NOC4L, TMEM98, NUP88, MEPCE, NUP214, KPNA5, LIMK2, TOR1AIP2, SIRT6, ZBTB7A, SQSTM1, ATF2, SP100, RGPD6, MAVS, MFHAS1, NMD3, AKT1, CARD10, NOTCH1, HIKESHI,
RGPD2, MSX1, KPNA7, MDM2, CDKN2A, RGPD4, CALR, GPN1, TOR1A, HSP90AA1, COL1A1, BBS4, NUP35, BCL3, CCT2, GSK3B, SUPT7L, YAP1, APPL1, ABCA7, TPR, AKIRIN2, FLNA, KPNA1, GLUL,
BMP4, WRN, ORMDL3, NUP85, APOD, TMCO6, IPO8, TGFB2, MORC3, GBP2, CLDN18, TARDBP, POLR1A, LARP7, FERMT1, CDH1, NUP155, UTP14A, PYHIN1, STK4, CCT5, SUMO4, KPNA6, HEATR3, XBP1,
TMEM147, TYK2, PARP9, ADAR, BYSL, SNUPN, CCT8, RRS1, CCT6A

Exact source: GO:0034504
